AIM2 inflammasome complex
Rattus norvegicus, Gene Ontology annotations

An inflammasome complex that consists of AIM2, ASC, and caspase-1. AIM2 is a member of the HN-200 protein family that appears to be the sensor of cytosolic double-stranded DNA.

Identifier: GO:0097169
Parent terms: is a canonical inflammasome complex
Aspect: cellular component
Evidence codes: IBA biological aspect of ancestor; IEA electronic annotation; ISO sequence orthology; ISS sequence or structural similarity

Genes annotated directly (3):
- Aim2 (absent in melanoma 2): part of, IBA; IEA; ISO
- Casp1 (caspase 1): part of, ISS; IBA; ISO
- Pycard (PYD and CARD domain containing): part of, IEA; ISO
